microRNA set: mitotic nuclear membrane reassembly (GO:0007084)
Species: Homo sapiens
Database: miEAA, GO Annotations indirect mature

microRNAs (288):
hsa-miR-6738-5p, hsa-miR-4662b, hsa-miR-15b-5p, hsa-miR-5699-5p, hsa-miR-4700-3p, hsa-miR-5585-5p, hsa-miR-4708-3p, hsa-miR-4767, hsa-miR-526b-3p, hsa-miR-374b-5p, hsa-miR-3192-5p, hsa-miR-188-3p, hsa-miR-6127, hsa-miR-139-3p, hsa-miR-19b-3p, hsa-miR-424-5p, hsa-miR-1260a, hsa-miR-6746-5p, hsa-miR-8085, hsa-miR-6824-5p, hsa-miR-132-3p, hsa-miR-4725-3p, hsa-miR-6732-3p, hsa-miR-107, hsa-miR-6740-5p,
hsa-miR-4296, hsa-miR-6811-3p, hsa-miR-4632-5p, hsa-miR-6089, hsa-miR-3135b, hsa-miR-4322, hsa-miR-6879-5p, hsa-miR-30c-5p, hsa-miR-6720-5p, hsa-miR-335-5p, hsa-miR-4775, hsa-miR-6735-5p, hsa-miR-6838-5p, hsa-miR-361-3p, hsa-miR-766-5p, hsa-miR-6499-3p, hsa-miR-455-3p, hsa-miR-6793-5p, hsa-miR-199a-5p, hsa-miR-504-3p, hsa-miR-6724-5p, hsa-miR-1260b, hsa-miR-6734-5p, hsa-miR-504-5p, hsa-miR-4768-3p,
hsa-miR-4525, hsa-miR-4430, hsa-miR-519d-3p, hsa-miR-8066, hsa-miR-6860, hsa-miR-4426, hsa-miR-548ao-5p, hsa-miR-1285-3p, hsa-miR-4476, hsa-miR-302f, hsa-miR-590-3p, hsa-miR-3941, hsa-miR-543, hsa-miR-149-3p, hsa-miR-3652, hsa-miR-1292-3p, hsa-miR-1825, hsa-miR-30c-2-3p, hsa-miR-8083, hsa-miR-3202, hsa-miR-6785-5p, hsa-miR-6513-5p, hsa-miR-26a-5p, hsa-miR-1273h-5p, hsa-miR-371b-5p,
hsa-miR-485-5p, hsa-miR-4722-5p, hsa-miR-8485, hsa-miR-124-3p, hsa-miR-7703, hsa-miR-4758-3p, hsa-miR-3167, hsa-miR-6130, hsa-miR-6748-5p, hsa-miR-6076, hsa-miR-497-5p, hsa-miR-3689b-3p, hsa-miR-3689c, hsa-miR-6780a-5p, hsa-miR-6797-3p, hsa-miR-30c-1-3p, hsa-miR-4510, hsa-miR-4433a-3p, hsa-miR-324-5p, hsa-miR-5698, hsa-miR-150-3p, hsa-miR-519c-3p, hsa-miR-1-3p, hsa-miR-106b-5p, hsa-miR-4668-3p,
hsa-miR-7157-5p, hsa-miR-1224-3p, hsa-miR-6771-5p, hsa-miR-296-5p, hsa-miR-153-5p, hsa-miR-6796-5p, hsa-miR-665, hsa-miR-603, hsa-miR-196a-3p, hsa-miR-6788-5p, hsa-miR-4646-3p, hsa-miR-3929, hsa-miR-5196-5p, hsa-miR-616-5p, hsa-miR-6789-5p, hsa-miR-373-5p, hsa-miR-1257, hsa-miR-542-3p, hsa-miR-20b-5p, hsa-miR-4433b-5p, hsa-miR-7106-5p, hsa-miR-30e-5p, hsa-miR-6799-5p, hsa-miR-4728-5p, hsa-miR-615-3p,
hsa-miR-4655-5p, hsa-miR-3187-5p, hsa-miR-195-5p, hsa-miR-513c-5p, hsa-miR-6129, hsa-miR-2278, hsa-miR-6789-3p, hsa-miR-4760-3p, hsa-miR-4310, hsa-miR-4292, hsa-miR-6893-5p, hsa-miR-941, hsa-miR-329-3p, hsa-miR-95-5p, hsa-miR-6731-5p, hsa-miR-4278, hsa-miR-4478, hsa-miR-7160-5p, hsa-miR-6741-5p, hsa-miR-4501, hsa-miR-7-5p, hsa-miR-103a-3p, hsa-miR-149-5p, hsa-miR-1294, hsa-miR-32-3p,
hsa-miR-5190, hsa-miR-1914-3p, hsa-miR-6779-5p, hsa-miR-1827, hsa-miR-612, hsa-miR-96-5p, hsa-miR-26b-5p, hsa-miR-7977, hsa-miR-5011-5p, hsa-miR-506-5p, hsa-miR-2909, hsa-miR-6794-5p, hsa-miR-199b-5p, hsa-miR-7843-5p, hsa-miR-1251-3p, hsa-miR-19a-3p, hsa-miR-4662a-5p, hsa-miR-3122, hsa-miR-7108-3p, hsa-miR-3189-5p, hsa-miR-423-5p, hsa-miR-661, hsa-miR-6873-5p, hsa-miR-7851-3p, hsa-miR-190a-3p,
hsa-miR-5189-5p, hsa-miR-3622b-5p, hsa-miR-6760-5p, hsa-miR-7515, hsa-miR-6876-5p, hsa-miR-203a-5p, hsa-miR-193b-3p, hsa-miR-627-3p, hsa-miR-548ax, hsa-miR-106a-5p, hsa-miR-5692a, hsa-miR-4714-3p, hsa-miR-6514-3p, hsa-miR-514b-5p, hsa-miR-4289, hsa-miR-4436b-3p, hsa-miR-30b-3p, hsa-miR-214-3p, hsa-miR-5687, hsa-miR-4316, hsa-miR-6753-5p, hsa-miR-6759-5p, hsa-miR-943, hsa-miR-6501-3p, hsa-miR-200c-3p,
hsa-miR-375-3p, hsa-let-7b-5p, hsa-miR-519a-3p, hsa-miR-3611, hsa-miR-5693, hsa-miR-1263, hsa-miR-1290, hsa-miR-3121-3p, hsa-miR-6808-5p, hsa-miR-4789-3p, hsa-miR-519b-3p, hsa-miR-377-3p, hsa-miR-450a-1-3p, hsa-miR-17-5p, hsa-miR-214-5p, hsa-miR-1285-5p, hsa-miR-3689a-3p, hsa-miR-21-5p, hsa-miR-4747-5p, hsa-miR-532-3p, hsa-miR-92a-3p, hsa-miR-4299, hsa-miR-6883-5p, hsa-miR-4649-3p, hsa-miR-6791-5p,
hsa-miR-15a-5p, hsa-miR-596, hsa-miR-3655, hsa-miR-8065, hsa-miR-4519, hsa-miR-3913-5p, hsa-miR-6884-5p, hsa-miR-324-3p, hsa-miR-548c-3p, hsa-miR-362-3p, hsa-miR-181a-2-3p, hsa-miR-6077, hsa-miR-4252, hsa-miR-4318, hsa-miR-520g-5p, hsa-miR-770-5p, hsa-miR-887-5p, hsa-miR-195-3p, hsa-miR-6733-3p, hsa-miR-203a-3p, hsa-miR-6849-3p, hsa-miR-6773-5p, hsa-miR-490-3p, hsa-miR-34a-5p, hsa-miR-4271,
hsa-miR-6133, hsa-miR-5010-5p, hsa-miR-4716-3p, hsa-miR-4793-3p, hsa-miR-219b-3p, hsa-miR-6512-3p, hsa-miR-4707-3p, hsa-miR-143-5p, hsa-miR-16-5p, hsa-miR-335-3p, hsa-miR-4647, hsa-miR-4534, hsa-miR-18a-3p, hsa-miR-3616-3p, hsa-miR-188-5p, hsa-miR-6780b-5p, hsa-miR-6509-3p, hsa-miR-6752-3p, hsa-miR-4433a-5p, hsa-miR-6783-5p, hsa-miR-34b-3p, hsa-miR-5690, hsa-miR-4265, hsa-miR-876-5p, hsa-miR-122-5p,
hsa-miR-652-3p, hsa-miR-8082, hsa-miR-20a-5p, hsa-miR-508-5p, hsa-miR-940, hsa-miR-766-3p, hsa-miR-5194, hsa-miR-3184-5p, hsa-miR-93-5p, hsa-miR-6758-3p, hsa-miR-939-3p, hsa-miR-1250-3p, hsa-miR-9-5p
